# mastication

Organism: Rattus norvegicus
Source: Gene Ontology annotations
Aspect: biological process
Evidence codes: IEA electronic annotation; ISO sequence orthology

The process of biting and mashing food with the teeth prior to swallowing.

Genes annotated directly (5):
- Comt (catechol-O-methyltransferase): acts upstream of or within, ISO
- LOC100360522 (ribosomal protein P1-like): involved in, IEA
- Neurog1 (neurogenin 1): involved in, IEA; ISO
- Rplp1 (ribosomal protein lateral stalk subunit P1): involved in, IEA
- Tifab (TIFA inhibitor): involved in, ISO

Identifier: GO:0071626
Synonyms: chewing
Parent terms: is a digestive system process
